CTTNBP2NL (Homo sapiens): relations recorded in MSigDB transcription factor motif sets

CTTNBP2NL has its expression controlled by CDC5L; CDX2; ELK1; ETV4; ETV7; FOXO4; GABPA; GABPB1; GABPB2; HNF1A; JUN; LEF1; OR5I1; SP1; SRY; STAT1; STAT6; TEAD1; ZIC1.